# SGK2 human kinase ARCHS4 coexpression

Organism: Homo sapiens
Source: Enrichr library ARCHS4 Kinases Coexp
Set type: genes whose expression correlates most with the named gene across public RNA-seq samples
Resource: http://amp.pharm.mssm.edu/archs4

Genes (299):
SLC22A7, CLRN3, PLG, MAT1A, SLC22A1, PROC, C1orf115, OTC, UGT2B7, DBI, ACSM5, MS4A12, TST, APCS, CES2, CYP3A5, SDCBP2, ACADS, ZG16, CCL15-CCL14, PAH, RPS26P21, THRSP, F9, GPAM,
GPA33, FABP1, GJB1, ETFDH, ABCG8, APOH, UGT1A4, PECR, SLC17A2, MRAP, CYP8B1, ADIPOR2, FADS1, ABCG5, HADHA, ANGPTL3, ENPP7P2, USH1C, ITIH1, PTPRH, C8A, ECHDC3, F7, C3P1, AGXT2,
C6, NXPE1, CFI, BOK, MGST1, ACOX1, PPP1R1A, ABCB11, SERPINA4, APOC1, UGT1A3, ACSF2, UGT2B10, C4B_2, TMEM54, ACACB, HADHB, AGPAT2, C4BPA, MYH14, ASPG, FNDC4, SERPINC1, VTN, LGALS12,
FABP4, RDH5, ORM1, TMEM176A, RP11-400G3.5, HMGCS2, PLEKHG6, SLCO1B1, SCD, F12, CEACAM7, SLC26A3, SLC9A3, MME, INHBC, SELENOP, LBP, LYPD8, F11, AQP8, G6PC1, PCYT2, FGA, APMAP, MTMR11,
MOGAT1, SLC25A20, POR, TRHDE, CYP4F2, HP, TIMP4, RP11-775J23.2, CFHR4, ARG1, ACAA2, LPCAT3, ANG, ADIPOQ, HAO2, AMBP, HAO1, PALMD, ASGR2, ALDH2, CYP2C18, GYS2, AKR1C1, KRT20, TRIM15,
TNMD, ALB, CPB2, GCKR, SHMT1, UGT2B4, PCK1, SELENBP1, HNF4A, ISX, FZD4, SLC39A5, APOE, HEBP2, GPT2, MOGAT2, CDH17, C14orf180, ASL, APOC4-APOC2, TSPAN8, ADH6, PPARG, PNPLA2, SAA4,
TAT, DGAT2, MAOA, SLC38A3, MOCS1, MBL2, HPX, SLC17A4, HACL2, LDHD, ABCC3, CYP2C9, CEBPA, MTARC1, HSD11B2, C4B, G0S2, RP3-412A9.12, ORM2, RBP4, AKR1C4, CIDEA, FP325317.1, IHH, AFM,
ALDH3A2, UCP1, HPN, LPL, HSD17B6, C5, C9, SUCLG2, APOA5, CD36, CHP2, NHERF4, NR1H4, PLA2R1, CEACAM1, MLXIPL, SERPINA1, CYP4F12, ACSL1, GLYCTK, F2, C3, HGD, TMT1A, NEBL,
ACAA1, ALDH4A1, RNF128, FAR2, FCN2, OR2A7, SLC26A2, AOC3, GBE1, SERPINA6, CYP2C19, NXPE4, CIDEC, FTCD, CLMN, BHMT2, PLIN1, PHGR1, C8B, AGT, MISP, ACOT2, CREB3L3, MYO1D, ACSS2,
EPCAM, A1CF, ACO1, NAT2, MST1, MTARC2, ENTPD5, CYB5A, VIL1, DPYS, PDE3B, EIF4EBP2, PRODH2, TRIM31, SLC2A2, EPHX1, ADH1C, RP11-182I10.2, PRXL2A, RP11-54I5.1, LGALS4, ALDH1L1, FGL1, AQP7, SOWAHB,
AKR1C3, CYP2B6, AKR7A3, FCGBP, SLC25A1, HKDC1, PRR15L, SLC25A47, STBD1, C2orf72, ITIH4, ACSM2B, EPS8L2, AOX1, NMB, CYP2D6, CDX2, PCK2, GPD1, EHHADH, SLC28A1, CYP2C8, ME1, AGXT, PC,
AQP7P1, EPS8L3, LVRN, HPGD, CDX1, NR1I2, TMEM135, SEMA4G, TSKU, SLC7A10, GPT, GUCY2C, ACADVL, AOC1, ASS1, ACY1, ITIH3, SERPINF2, CAPN5, C2, SIK2, RETSAT, CYP4A11, ATP8B1
